Organism: Homo sapiens
Source: TFLink, small- and large-scale evidence (part 1 of 2)

Targets (6470):
LMBRD2 UBA6 MAPK7 CCDC90B ANKRD17 ERCC1 HDHD2 BCR ZNF550 ECE2 PLAAT4 GPR156 RANGAP1 TTLL1 CAB39L MOGAT2 PNLIPRP1 CCDC150 USP3 GLRX5 EXOSC8 IRF3 GARS1 MS4A18 CA13
SLC30A6 FIZ1 USP37 KIFBP GPATCH11 GTPBP3 KCNIP2 TRIM47 GOLGA4 TOMM7 F12 KIF11 PEX5 PPP6R1 SASS6 MACROD1 APH1A NUMB RBSN RPRD2 PDXDC1 SETD1A TOP3B SSH2 ABCB8
ASPH SYNJ2BP RASIP1 MATR3 APBA3 TIMELESS ZNF383 CWC15 OTOR CHP1 DNTTIP2 DNMT1 ZNF24 REXO4 PRNP SELENOH DNAJB6 PRKAR2B ANXA10 CLPTM1L HIGD2A TUFT1 ACAD9 RBMS3 SHC4
ZNF865 PALLD NKIRAS1 BRWD3 TOMM6 MLXIP UBXN2A ZNF527 XRCC1 PCMTD1 CEP57 EPN2 SEL1L2 RPS21 ANKRD37 SATB1 NRXN2 CDK5RAP1 ZNF808 TRIM29 ATP6V0C THAP5 STARD10 OCLN DCLRE1A
RIMS1 ZNF540 MRPL53 NRXN1 EVA1C E2F4 CHMP3 FCHSD2 ALOXE3 CXXC4 ELP2 EXOSC5 ZDHHC21 APP TMEM79 ZNF408 ANO10 LAMB2 MAPKAPK5 SLX4IP C4orf36 TCEANC SUGT1 ARF4 UBE2J2
ZNF787 PHKA1 DNAAF1 PSMC6 GAR1 ALG14 SLC19A1 DAAM1 YARS1 EHD3 MAX KIF4A RAB3B ABHD14A-ACY1 ZCCHC2 GDNF EEF1AKMT3 CDH4 FMO5 GGN KMT2C USP39 CFAP45 KCMF1 RWDD2B
MEST C9orf152 KDM5B MMP26 N4BP2 EBAG9 KLRC4-KLRK1 CNTNAP3C AASDH PLK2 TLNRD1 TPM4 LMF2 PCCB GLS GLP2R ELAVL2 ATP6V1E1 HINT3 PRKCE MYCBP2 DNAI3 RNF6 PIKFYVE REG4
CLTB KIF1B KLF4 RNF150 PUM1 GIPC2 MRPL38 P2RY1 CYB561 PLXNA2 LPIN3 NFKBIE KLHL11 FYB2 LPAR6 CHD1 UTP11 SS18L2 CDC40 HNF4G METTL5 SACK1D TSC2 HPF1 UBP1
HMG20A BRIX1 KDF1 SPEF2 CHCHD3 TMEM250 BCL11A FAM185A CA12 PPP2R5D MIER2 INPPL1 STX16 RAI1 GALNT17 CUTA BCL2L2 KLHL27 NSUN5 INO80B-WBP1 CYP51A1 GHRHR ATG5 MAJIN TSPAN3
RAF1 NFIL3 PLPP5 DNAAF4 MBP SUSD6 PYGB DARS1 DNAJB1 CDC42EP3 GAPVD1 CCNC MYO5C EIF4ENIF1 SLC5A6 HEATR1 PHF21A KIAA1217 PRPF40A RAPGEF1 TCEA3 STEEP1 LRATD2 H2BC15 CHPF2
ZNF75D SLC45A3 POLG ZNF417 SRSF5 RAD51D AIDA LPIN1 SINHCAF RFX4 ING5 DSCC1 INTS9 POLE3 SLC6A17 STOX2 ATL1 PLA2G4C TMEM65 GTF2I PRIM1 PLA2G2F FZD1 CHGB ABCE1
SLC39A6 ZBED3 CDK2AP2 ZNF512B MAN2A2 ENDOV VPS13B PODXL2 UPF3B BYSL ATP5PO C2CD3 WDR5 GPI PPP1CC DNAAF10 CDCA4 CAPN1 HMGXB4 TYW5 NFE2L2 AKAP12 ZNF624 PFDN1 BCL2L11
KLHL7 HNRNPR CDCA7 IKZF4 WFDC3 ZNF680 RNF40 ENY2 NUMA1 PYGO2 EOLA2 MPRIP AATF WASHC5 FAT3 RMDN3 ISLR2 PHLDA1 UMODL1 ZNF175 RPL23 LIN7A PSMF1 LZTR1 SKAP2
ZNF746 LYN PSCA PURB KBTBD6 ABHD11 MAGOHB IFT172 POLR2I BMP8B THADA MICAL1 HNRNPM RNASE11 AURKA NDRG1 COPS5 CACNA1A AKR1C3 TRIM7 PTMS TIMM10 THEM4 TVP23B WDR45B
CCDC88B TCF24 FAM124A NCOR2 DUSP14 CCDC47 MRPS25 FNTA ZBED5 CEP295 CDK5R1 ALPL ZNF426 CRY1 PAM16 UBE2E3 KIF20A GUCY1A1 AMACR ZNF529 LRCH1 ATAD2 EIF2D PPP1R9B CAMTA1
FASTKD2 MMS22L RPS8 ZFP62 NUDT5 DRG1 HASPIN CDK12 HTATSF1 FBRS WASF1 PTEN SIL1 PPP1R12A ZSWIM7 LBR POGLUT3 ZFP69B ARPC5 RAB18 ADIPOR2 GRPEL2 KDM5A IPO9 EXOC5
ITGB3BP FOXK2 SLC4A4 WDR81 ADAR SYTL5 APEX1 VWA8 LUZP1 BIRC6 STIM2 PACS2 RBL1 UHMK1 IPMK PTMA SLC49A4 B3GALT4 CCDC125 GDF9 RBM15 TRIP12 ABCF2 ACYP2 ZNF687
UBE2F-SCLY UQCC5 MED27 DHDDS GUCA2A MED8 PDXK TUT7 CD276 FIGNL1 DYRK4 PRMT8 SIX5 MAP3K5 LRRC41 EIF4E GTPBP10 EIF1 HSPE1-MOB4 PEBP4 PYURF YIPF5 P3H1 STX3 EIF3J
DAB2 PLEKHF2 WDR4 INO80 C17orf75 THOC5 RAP2B RRP1 CEP128 C3orf80 CCT7 CCDC43 HNRNPA0 ZNF547 ATF7IP NDUFC2 GGCX DCAF1 SEMA3F CRCP DSN1 PPIL2 MUTYH APLF CFAP107
ZKSCAN8 PMS1 KRT8 EVA1B VPS4B VPS52 CAMK2D POU2F3 KLHDC10 POLE4 ELF1 SNX5 ASMTL CCDC18 NF2 SKIC2 ADAT2 NF1 SLC35D4 UTP18 PPP6C WDR89 ORMDL1 WDR17 TAB3
IL10RB LIMCH1 GAA H2AJ DNTTIP1 MRPL46 ANAPC5 MRPL9 HSPA1B BMP8A ZNF234 TOM1L1 GPALPP1 ZNF860 ZNF773 FAAP100 PA2G4 AGAP3 EMC8 AOPEP FAM171A2 RSBN1 USP12 CENPQ ZC3H14
PCLO FGF13 OR2I1 MGAT5B SPNS1 PARM1 CEP44 HDAC7 ZNF233 EIF1B PCF11 BMPR1A TAAR5 F2R DDX31 SYNE2 NDUFA3 MRPL45 ATXN2 BUD31 RHOG POLR1H DEPDC1B GSTK1 ZDHHC3
BBS5 COG2 COX5A TMEM115 ZCCHC8 CHSY1 BACH2 FEM1B MOCS2 ELP3 ZFYVE9 TCTN3 KIF2A RAD17 PARK7 SETDB1 RBBP8 PSMB3 MRPS18B CRYBG1 FERMT3 MAF1 B3GLCT IMMP2L ZXDC
CEP104 ZNF155 RGL2 RPRD1B SRRM1 SRGAP1 ITFG1 INTS3 BRWD1 WDR82 PSMA3 TSFM KAZALD1 CSGALNACT1 SHARPIN ADAT1 ARPC2 HOOK2 ISX SWT1 SIPA1L3 SEMA3C DLEU1 CNTNAP2 SKP2
PLXDC1 MFSD11 BTNL9 VPS26A PSMD1 RPL36 POLR3K DTNB WWC3 NSUN6 NTHL1 PCLAF UBE2M RXRA CALM1 CHRM3 CTNNB1 MBTD1 LHX1 RAD52 MAPT RPP30 GCK CWH43 APTX
SEMA5B TRAF4 DOK1 DNAJC19 POP4 VSTM2L LACTB2 MTMR11 AGO4 TMEM143 AMTN CYTH1 ZCCHC4 NT5C ZNF264 ETS1 CHMP4B SNRNP70 MCL1 ECHDC2 KLHL22 EIF2S2 METAP2 MVB12A TMED5
PRPF3 E2F3 FAM187A SLC35B4 SNORC FRY PPIA GET4 RAC1 PEG10 SPA17 ALMS1 KDM5D ZNF566 ZNF701 ATP8B4 SENP8 LYPD5 RPL29 SNRPB2 FFAR2 SMIM26 NAPEPLD ZNF524 FAM133B
MTMR10 FKBP14 TTC14 ZNRD2 GTF2B P4HTM OAZ2 ZNF226 PPP3R1 APPL1 ZNF107 DAB2IP C12orf76 VPS51 BIRC3 ATP6AP1 AAR2 IL4I1 PANK4 ZNF197 RNF8 CREG2 ZNF33B S100A11 PPP2CA
CCDC86 PSMC1 YME1L1 KCTD16 FOXO6 NDUFB9 AKAP17A GOLGA2 BRMS1 UBQLN1 TCEANC2 EIF4E3 DET1 ATAD2B CNOT3 DCUN1D5 RESF1 TNFRSF21 F5 COPS6 RBM43 NUS1 ZNF649 LLGL2 ENAH
XPO4 DGUOK TRIM37 EIF4E2 OSBPL5 ZNF749 SEM1 TIMM21 UROD ARHGAP24 STIMATE-MUSTN1 CRLF1 ZNF639 ZNF134 EEIG2 SREBF1 BCL2L12 ALB SH2D6 SLC29A2 CIBAR1 KLK2 KIAA1958 STK17A HSPA14
MED22 CAPS2 U2AF1L4 GUCA2B TRMO NUTF2 SLC20A2 EYA2 RFK ROBO3 CCDC122 CMSS1 SGMS2 FOXP1 GATAD1 ASAH2B GATA2 BCORL1 NKIRAS2 FOSB JMJD6 CDC42SE1 TMSB10 ERBIN METTL25
GEMIN8 B3GALNT1 SUCLA2 DPF2 FASTKD1 CLPB HSPE1 PRKAA1 GRK2 LPP CCAR2 TCHP ADAMTS6 STARD7 LZIC GPX1 ZNF548 SC5D IL15 HSPA1A RNF167 TMEM42 SPOCK3 RPL7L1 EP400P1
TES MRPS18C ZDHHC5 TMEM69 CCND3 ZNF736 OR2H1 IPO13 TRMT112 AGFG1 USP22 ANG SACM1L AUP1 TPD52L1 FSTL4 ZNF317 ARPIN-AP3S2 PGAM5 AAMDC TIGD5 RAB5IF CMPK1 TBCB ATG3
STX18 SIKE1 SNRNP200 TM2D3 BEND6 PRPF8 AGBL5 BBS7 ZNF580 TMPO NTN4 FABP5 SGK3 NANP MFSD8 GLI2 CRIPTO XRN1 FBXO6 SNX33 CFAP90 HSPA13 CENPS VEPH1 NADSYN1
EPG5 PSMG3 TM2D1 CRPPA SCAMP1 MS4A12 ATP7A ZNF513 STAM2 H2AX B4GALNT1 ST6GALNAC4 FOXD3 CREM POLD3 TNRC6C TXNRD1 ZNF473 MRPL3 SERHL2 ZNF224 MSI2 SLC35B1 SH3BP5 CPLANE1
CRYBA2 DEPDC4 CCDC127 SAAL1 FASTKD3 GTF2A1 ZSCAN9 TFF3 VTA1 HDAC4 NBPF3 LIMD1 RUNDC3B DR1 CCT6B ZBTB39 RAB27B MRPL15 FAM107B CT62 TOP3A PYROXD2 ZNHIT6 RPS6KA4 DAGLB
ADAM22 PRRT3 ARL2BP NICN1 CRAMP1 CBLB SPRED3 PRR14L TCEA1 SHANK2 PIP4K2A MIX23 CTBP2 LRIG3 NUB1 PEMT GARIN5A RNF144B CACNB2 PRPF40B RHOH ZNF141 ARMH1 COPS7B SCD
EEF1AKMT1 CRTC2 ATP6V1H SMAGP CTXND1 QSOX1 PDCD2L SLC17A4 WDR62 ZNF652 UBAC1 MPP1 ZNF567 SLC3A2 TSPAN17 XTBD1 MCM3AP POFUT3 SLC6A9 ALKBH2 HOXB8 DLGAP4 ATP5F1D PREB METTL22
ZNF329 GADD45A DCAF17 UNC5A VAMP8 AFG2B RSF1 PGPEP1 WDR74 CYB561D1 ZNF575 PALMD MZF1 UQCC2 CC2D1B MFF PTPRU PET117 AIRIM NFXL1 RHOF XPNPEP1 SF3B3 CEP20 NCOA3
PIGBOS1 ATF6B HNRNPUL1 SRRM5 OVGP1 SCAMP5 PDE4B DTYMK THOC1 HK1 TPM1 PUSL1 QRICH1 PHF3 ASH2L ITGA3 ZNF584 KLHDC4 FOXJ2 GUSB DAPK2 SRPK1 ICA1 PABPC4 INSR
CRLS1 FANK1 B3GALT6 SEC13 NADK INTS1 KCNQ3 ADGRL1 PATJ METTL15 TBX2 TNFAIP1 CHEK1 NMD3 RASGRP2 PRKAG2 VWC2L LSM14A BRPF1 NDUFA9 DDB1 COA1 URB2 CHCHD2 NELFA
ATXN7L1 PEX12 AP1G2 ZNF445 NIPA2 AP5M1 DPAGT1 EP400 PSMA7 PLPPR1 BIRC5 ENTPD5 RETSAT PPP1R11 AKAP7 SOCS3 DNAL1 LONP2 SLC38A10 TMEM106C FNTB IPO8 HLTF NR3C1 RBBP9
BRF2 CRIPAK KLF3 CCS IGSF9 TRAPPC9 RAB10 BROX FADS1 MED31 JAG1 NAMPT TSC22D1 TBC1D13 LIG1 MKKS YWHAG UCP2 ZFP37 ZNF658 DIABLO NONO GLIPR1L2 MAPDA TEX38
NOP53 WDR1 SEC22B MRPL14 C1D BRK1 AP4M1 ZKSCAN4 SMAD4 CPVL SATB2 ATOH8 PHF12 MAP4K2 NFATC4 PIAS3 CMTM7 RPL32 MYL5 PARG EMC4 SPSB1 GNG4 WDFY2 CAMLG
ADGRA2 ZNF331 ZNF799 LRRC47 PHACTR4 TAAR1 ZBTB26 TAMM41 OGT LPXN PSMD14 RBM38 NAP1L2 NME5 MRPL57 BNIP3 RNF43 FOXK1 PHIP G2E3 RUFY2 LARS2 PRR12 NR1H4 RNF216
SRPRB SYTL1 GPN3 TBXAS1 STMP1 MAP7D1 SLC18A1 TMEM165 HNRNPK RGS5 DDX19A ADPRS RPS26 DYRK1A STK10 ZNF830 PEX13 BIN1 RDH13 KCTD18 TENT4A DUSP6 USP1 RHOT2 TRMT1L
ACTN4 FGF12 PRKCA PTGFRN ANAPC11 IGFBP3 PRPF38A NPNT SDHC ABCB9 OSGEPL1 GTPBP8 GMEB2 RALBP1 SLC25A45 PSEN2 MBD2 SPAG7 TLR3 USP14 RRP12 RAB3GAP1 BORCS8 EEA1 UBE2B
C18orf21 RPS25 PTBP3 RALGAPB NOC4L CEBPA ITPKB CDC42BPG ARID2 DYNLT4 NAT10 ZNF217 FZD6 SMAP1 FAM217B R3HCC1 TMTC1 DTD1 DHX38 GOSR2 GBA1 LRRC23 MAP4K3 CENPBD1P NAA20
UBA2 RCHY1 POC1A NDUFV3 PES1 OXNAD1 CFL2 PIM1 UNC50 HSPA1L DNAJC11 SWAP70 GID8 RPL22 FBXO16 ACAP2 CDC27 PTRHD1 SLC9A6 UBE2D3 ZNF583 TASOR2 FZD10 ZFHX4 CHMP4C
PKHD1L1 SH2B1 FAM228B GOLGA1 HADHB FBXO48 TMEM59 CUL1 OTULIN CDAN1 CSRNP3 MKNK2 EIF2AK2 CYP4F8 MTIF2 BFSP1 MPHOSPH10 DFFB NEDD1 BAZ1A P3H2 TUBB2A SSR3 PPIL4 ERCC8
TMPRSS2 SRCAP ZNF282 ARHGEF7 SLC5A3 EIF2B5 BCAR1 PTPN3 PKIA CCNI HNRNPD TTC5 GPR3 DTD2 CDYL PRPF4 PUM3 WDR76 GCLM MT-ND1 NGLY1 POMT2 ALYREF SH3D19 SLC30A10
ZC3HC1 MRTO4 PLA2G2A BRAF RPL11 LRRC1 MCCC1 POC1B NOP56 TRIM46 ALDH16A1 ZNF502 BCAR3 DNMT3A ZNF48 EPS15 LMO4 XPOT CASD1 FKBP15 PDCL BRCA1 GGACT PPP1R21 NAPG
PALB2 TMPRSS11F MMP10 RAB20 MPP7 PFAS DAZAP1 PKD2 RAB35 PPP1R8 DTX3L MDM2 MRPS6 TSC22D2 MRPL19 ZHX1 CROT CRYZ APEX2 SELENOP IL5 MYL6B RPS28 LRRC7 PHF20
ATP6V1D ADGRE3 NDUFAF6 ETFA RPL35A ZNF419 AP2S1 MARF1 MYL12A BKGD SPEN TRMT1 SOWAHA EPS8 SAPCD2 MCEE DLL3 PHAF1 TICRR BAG5 TRIM35 CRTC3 PKM USP36 VPS33A
SOX6 MYBL1 SPAM1 SCO1 MTR DIMT1 TCTN1 FKBP3 BRINP3 YAF2 CPOX AKT1 RPS13 ZWILCH SNF8 TAF13 C18orf54 DYM DDX6 THAP12 MED17 ELOVL4 RPA2 ZNF625-ZNF20 EBNA1BP2
STAT2 ETV6 UBOX5 MGP GOLGA8A TLCD2 GTF3C1 GEMIN2 CDK6 PROKR1 LSM14B HIRA GRWD1 NPLOC4 GPRIN1 PPIC TACC1 SV2B TTC4 ARMH3 MDS2 LRRC27 COPB1 NOAZFP LRIF1
HOXC6 SPPL2B VARS2 NOB1 MACF1 LACC1 PSMB6 SLTM WDFY1 EXOSC4 UBE3B CNIH1 KLHDC7A UNC13A AMER1 TAF11 NME6 FAM3B PHB1 DUSP7 DDX46 SNRPG TSR3 ZNF230 SH3BGR
CLDND1 ERO1A MGLL ACOX3 GNB1 SAP30 CAMSAP1 FUNDC2 TACC2 RBM26 SFI1 SMPD4 TAF1 U2AF2 ANKRD18A RAD51AP1 TRIM4 FKBP1A BCL9 SLC25A40 CNOT9 BCKDHA PITPNC1 TLCD3B CLDN1
LARP7 ZNF891 GABPB1 ATF5 DNAI7 MYADM OVOL1 CBFA2T2 VRK1 MGAT4B DEGS2 R3HCC1L C8orf44 MAIP1 CDKAL1 RO60 CNOT4 CWF19L2 WRAP53 KBTBD3 ZNF677 METTL26 AAMP SNRNP40 MICAL2
OSBPL8 IKZF2 CUL7 HSPG2 L3HYPDH DELE1 LRFN4 OSMR GPATCH8 ATP6V1F CCDC30 LMNA AGO2 MINK1 JAGN1 FCF1 SUMF2 BECN1 ALDH1A3 EIF3H KIAA0319 TMEM41A TSPAN13 KCNJ16 MAFG
PPP2CB NOL6 LAMTOR1 AKT2 MAP2K5 LSM11 ABRAXAS1 UGT2B28 MTMR9 CTDP1 DIRAS2 TBC1D19 TMEM253 STK24 KLKB1 ITGAV ANKRD31 ARHGAP32 CFAP298-TCP10L NUP107 WBP1L NPM1 CCDC85C RPA1 S100A10
FRA10AC1 FPR1 COPRS CAMKMT RWDD4 IRAK1 NCBP3 ZCCHC17 CCNE2 SPOCK1 MGST2 ICE2 IL12RB2 FAM120B MBNL1 OGA UPF1 STOML2 OTULINL ARL16 ZSCAN20 EXTL2 TPPP MACROD2 BAZ1B
JUND ZMAT3 NFIB SEC61G TSSK3 CASC3 UBR4 DLL1 HOOK1 TATDN1 MNT NUDT4 ZNF460 CA10 SIDT2 SLC25A28 PIK3R1 MORF4L1 EMC1 SFPQ PERP INPP5F TRIM56 USP13 RBL2
GREB1L CTR9 ZNF395 KCTD10 HDDC3 LNPK TRAM1 KNTC1 ALG6 CCT3 FTO PRKAR1A MCMDC2 CLPTM1 ATP5MF MTMR12 ZBTB40 UTRN HBP1 EHD4 ZNF829 ZC3H11A PPFIA3 OGDH STX8
GATB ZNF333 PLAT ARF6 RAD21 TTI2 ADD3 EMSY CIC DARS2 PSMC2 ANKRD46 LUZP2 VPS45 YARS2 LEMD3 ANXA1 RTL10 RBIS KLF5 QTRT2 PITPNB DLST COX6A1 MPLKIP
DPH5 SCAPER PSMD8 SH3RF1 MAD2L1BP HSPA12A DBP IMPG1 RPL4 TRAPPC5 PPWD1 CAPNS1 RASL10B CXADR GRAMD1C UBE3D SLC39A7 WDR44 NUBPL SEC24B NOL12 ZDHHC13 CDC42 SCGB2B2 THRB
DNM1 POGZ CABP4 ASF1A DCDC2 EPHX2 FN3K RPAP3 PCNX3 ACTB PFKM HYI SLC35A3 GART VPS50 TZMP1 RNMT TMEM203 MYBPC1 MRPL32 ACTR1B TRIT1 PIK3R2 HIPK3 CNDP2
ACADM NCOA1 STX16-NPEPL1 DOCK3 ERP44 PHF5A ZNF783 TRAPPC11 PDCL3 GLE1 PRELID3A PPP1R15B MACIR ETV3 TAF12 TBC1D23 GNPNAT1 ANKH RNF215 KRAS ANAPC13 ELSPBP1 ECT2 UBE2F ITGA7
IRS2 PPP2R5B RPL8 PGLYRP2 PIGF STARD6 PRUNE1 CNOT6L NDUFC2-KCTD14 MSL1 CFAP119 KSR2 TMEM210 COMMD4 POLD4 KLHL5 ZNF18 C1orf50 ARL1 CCNT1 UBXN1 H2AC11 RAB14 SPECC1L POSTN
PHAX ZDHHC1 TMEM132E ACSF3 SPAST SPATA6L ANKRD13C DNAJC16 WDR33 ADCY6 DNLZ COQ3 SLX4 ZNF432 INSM1 HEMK2 ZNF75A SRBD1 GSTA4 SNAPC5 RBBP8NL SLC4A1AP ZNF354C NAA50 RPTOR
CSTF2T ZNF781 ABR CACUL1 RPL13A TOLLIP TXNL4B KIAA1143 GDAP1 RBM22 SPATA4 SAMD5 ENPP3 LRWD1 TRIP13 FDPS GTF3C2 NOD1 ATAD3B ATP23 MTRES1 CDK11B BAZ2B SCFD2 ZNF268
ZNF283 MESP1 ZNF207 PPIH SEC31A CFAP69 TMEM275 NME2 SLC6A6 SLC13A3 ZNF764 EIF4H BEND5 PDE6D NUP88 VAPB TENM3 ZNF850 MYCL ZSWIM9 SMARCD2 PPM1L TIGD6 SMCO4 PPP1R3C
VILL NDUFAF4 FOXL2NB NR4A2 MRPS22 ABCB10 EIPR1 RPL22L1 PCNT TNKS2 SLC45A4 CDC5L SMIM30 DNAJC2 SOCS4 BCAT2 FOXRED2 POLR1B ZNF382 HSD11B1L NMT1 SEMA3E CLDN16 ILRUN COPS8
KDM3A ERLIN1 MTOR RMP64 CITED2 AFF1 PIH1D1 UBALD2 YWHAZ IQSEC1 TFAM JTB TSLIG2 FARP1 TMEM135 ACTR6 RPL31 LDLRAD2 CYB5D2 UBXN7 ZNF213 ZNF263 ZNF570 SPRYD7 MSRB3
ZNF384 SCNN1D ATP10A SLC19A2 MRPS15 PAXIP1 MAP2 TRMT10C SZRD1 SMC1A TOX4 ATAD5 MPP4 GRAMD2B CYB5B AQP4 FAAH2 SAMD4B ZNF684 FASTKD4 SRRT LHFPL3 EIF3D ACP6 SH3TC1
RPS6KB1 BLNK NBAS TSC1 ELOVL2 TCEA2 C1orf21 IRX4 CEP120 CBX5 POLA1 RBAK-RBAKDN BANF1 CALM2 TRIR PTPN4 CDKN2AIP EPM2AIP1 DIP2B SLC24A1 SEC22A RPL3 PNPLA6 UBIAD1 UBB
ELOC ING1 MARVELD2 ARFGAP1 ITGB5 DNAJA3 ZNF337 PBRM1 MXI1 STARD3 SNX32 CSTPP1 CHMP5 KLHL18 ELF2 PRDM2 CYBC1 ST13 U2SURP TMEM242 GPM6A RAD23B C2orf42 TNNT2 HACD2
RFFL COPS7A RBFOX2 PARN ARHGEF17 PPP6R3 CHKA VRTN HOXA13 PHTF2 PDPN SETD7 IL6 RNF44 SF3B6 POM121C ERP27 RPL24 ITM2C CCL14 CHRAC1 EPHB6 ICA1L POMK LIFR
DRC9 DHX16 PFDN4 LMBR1 UNK ACTR2 TSPAN19 RTCA HTD2 ADGRF3 BUD13 PLAC8 UBE2D1 UMPS NUFIP2 PKD2L2 BAG6 PDCD6IP NIF3L1 CRIM1 FAM13A TBC1D4 UGT2B15 ZNF335 TRABD2B
PIWIL1 TMEM245 CYTIP KCNMB2 MED28 BIRC2 WDR7 ATF1 GHR SKA3 MADCAM1 C1QTNF1 CYP4B1 ODAM RUVBL2 NSG2 ZNF281 NCOA2 SMAD6 TM9SF3 COQ10B ZNF668 CYP7A1 DLAT SGK1
PCYT1A STEAP4 PIGU EIF2S1 SQLE LARP1B ATXN7 UQCRC1 MED25 CCDC59 ZZEF1 ARHGAP11A HOXA6 GPN2 NUP62 SANBR AP5B1 ERLIN2 NOLC1 TOR1A PPP1CB SSH3 GNAI3 NUPR1 FBXO31
SLC25A6 INTS5 PINX1 CENPB NUP54 RDH14 NUDT8 ATP6V0B C1orf105 PIGB MBD1 PALM2AKAP2 RAB12 WNT11 DYNLRB2 HEY2 DZANK1 AEBP2 ZNF608 DMXL1 HEY1 ZNF222 CYP46A1 MRFAP1 TTBK1
YIPF6 TESK2 SH3GL1 LRRC26 CSRP1 DCAF8 ZMYND12 SHROOM3 NRDC GATC SLCO5A1 CCT6A PHGDH TACO1 TFAP4 ARL5B CCPG1 NSRP1 WWP1 TC2N STRADA SEZ6 RORC RBFOX1 PTPN21
NUDT22 COX19 GNL2 DECR1 PHC1 VMA12 FAM76A C19orf53 NOC2L IER2 ZNF641 XRCC5 ZNF256 GPR157 MAPK14 PDE12 RPL19 HEXIM2 SF3B1 POLA2 CFDP1 GTF2H3 LIMA1 YWHAB NBL1
CENPT COL16A1 ELOA3DP ELOVL1 RBM45 CSTF1 UBE2E1 NFKB1 B4GAT1 CCDC9 NSG1 NPEPPS MED4 TBC1D2B REPS1 DLG5 PRDX5 OPA1 CNOT6 CPNE1 RPS14 DGCR6L VIRMA OSR2 TRNAU1AP
MKRN2 ARFGEF1 SLC44A1 GIN1 PPP4R1 SESN2 PGAM1 ANXA4 FAM220A DOCK5 ZMYND8 VRK3 ZBTB41 ZSCAN5A MCTP1 MASTL SLC22A11 ATG2A SNX27 UTP25 MRPL40 RPP38 UBE2H RNF135 ABHD5
MARCHF3 WDR25 CLHC1 ATP13A2 SNRPB SEPTIN1 PUS3 PDE9A EFCAB5 CCDC102B KLHL17 RIC8B CDC50A THAP3 PSMD4 TDRD3 TP53BP2 CEP83 MCOLN1 RPN1 ABHD17C TMC1 KPNA5 ORC5 H1-4
ASH1L RIPK2 EIF3E IMPA1 STAU1 ARFRP1 PIGH TUBGCP6 PTDSS2 RNASEH2A DEAF1 ZNF827 ATP5ME NLGN1 PLEKHA1 FEZ2 SPRED1 DNAAF11 MORC3 SNX24 ROBO1 PAK4 ADH5 BMP2K SYK
CYB5A LDHB CTSL TWF1 GPRC5C NOC3L SLC44A2 BCAP29 ZNF200 THOC7 ISG15 RRS1 SLC25A4 RCC1L AHCYL1 DEPDC1 CLN6 EXO5 JAK2 NSD1 HSD17B11 PUS10 ISOC1 CLCN3 PSMC4
TOMM5 LSM6 EEF1AKMT2 MTBP RAD51 IFT20 SALL4 TYMS CYP17A1 GCN1 SERP1 APMAP RPL9 CYP4F3 CFAP410 CCDC174 TRIB2 NR2F6 GORASP2 CHD6 C1orf232 GXYLT1 CCDC12 RPIA DCAKD
LYRM1 SGPP2 PRPF38B WIPI2 DORIP1 CD72 SNX1 DPH3 RDH10 MTARC2 COPS2 WAC POLR2B YTHDF3 MID1IP1 PRRG2 EIF5A CSTF3 CHID1 METTL23 CNOT11 NAA30 RHPN2 CYB561D2 HS3ST1
CBLN2 DNAJA2 ARHGAP25 GTF3C5 CCND1 CIAO2A ZNF569 USP24 SSBP2 DAP3 CKS2 BPNT1 FOXA3 PSPH ANGEL1 RINT1 RNPS1 NFX1 TP53 HSF1 EPM2A CREBBP ERGIC1 SMPDL3B PC
NECAP2 ARHGAP20 TBC1D15 RAPGEF4 FAM184A PPARG CHAC2 USP30 WDR24 GGNBP2 ZMYM4 RPL17 DDX10 CDK19 NMT2 XYLB SLC4A10 DDX18 CADPS2 TRPM4 LRCH3 EEFSEC PTK2 ARID4B PIK3CA
MICOS10 ST20 MYCBP CMTR2 KRT79 PAQR7 DIAPH1 TMEM123 ARID1A OSBP2 DICER1 PDE8A ARHGEF16 CEP192 SLC25A33 DLX6 PDGFB PRPSAP1 WASL USP25 ARHGEF4 CDO1 MT-CYB ARID5B HMGN4
THAP6 RAB2A NRIP1 MAPK6 PPP2R1A ALDOA PAWR ALKBH5 C1orf35 CKS1B C6orf52 POLRMT LHX4 TCP1 MPDZ LYPLA1 TTC23 ERMARD FADD MRPL35 CYP20A1 MOB3C KBTBD7 PACSIN2 ABHD16A
ZMAT2 PLEKHG2 NPAS2 TBC1D8 EHMT2 IFI44L GALE OTUB1 CLSTN1 RMND1 CANX POLR2J3 PLCB4 DNAJB4 SGSM2 TBC1D21 SIRT2 SFT2D1 MARS1 CRYZL1 ADAP2 RAVER1 LRRN2 TMEM44 SPACA5
KIAA1586 RNGTT RANBP2 LIN37 STT3A RGS17 SLFN5 ARHGEF19 CMBL MED12L ICMT SAXO2 TBC1D12 MAD2L1 LOC102724594 SMAD5 GABRG2 MFAP3L POLR1A SNX30 LAMA3 VPS39 MATN2 C22orf46P CCDC117
RRM1 ISCU PER3 PNPLA8 EHD1 RFX7 TMEM259 KCNA2 TMEM53 PFDN6 PPP4R3B CABIN1 MED15 ADPGK WDR19 POLR3E ARSK LRRC14 ZDHHC16 TATDN3 GTF2H5 NEK2 WDR53 HSP90B1 ZNF3
SEC62 CEP290 SPRY1 ATP6V1C1 GLYR1 JADE1 HAO1 MED23 TP53INP2 ST7L WDR43 HNRNPA1 YLPM1 TOMM20 DUSP19 SLC22A24 ZNF57 H2BC18 UBE2N ACTL8 GMCL1 IFNAR1 SPDEF CYP4V2 VPS26C
PPP5C DDX56 PHF8 DNAJB12 EIF3A SYNCRIP MRPS23 HMGXB3 IMMT PXT1 TRAPPC13 PRPF39 RGMB NR2C1 GCA TTLL12 ZNF79 RANBP3 ZNF286B MOK ARPC3 ZNF581 TMEM267 PTGR1 PRRG4
AK3 ING4 MT-ND3 CYB5R5 TCP11L1 CAP1 CAPN14 PAX5 NUP43 GTF3C3 DEGS1 TMEM25 TMEM150A MTERF4 PLEKHA6 POR ZNF8 RBM18 DUSP16 SLC25A39 MYLK DNAJC30 PISD TRUB1 ZNF140
SMCR8 HECTD3 GNB2 PREX2 EPB41L4B MTA3 SYDE2 GP2 CLDN4 RUNDC1 FAM89B TERF2 TCF12 TMA16 PDCD11 DIXDC1 KDELR1 PDZD2 PPCDC COX17 GIT1 MAP9 CMTR1 CHPT1 ATPAF1
DNAH5 PARP16 PDE4D TTPAL HOPX NSUN4 KIAA0586 SRP54 ADARB1 COMMD9 ZNF211 AP2B1 UBE2Q1 VRK2 MACO1 EMC6 HOMER3 CLASP2 AGAP1 FAM222B RAPH1 HAUS2 SETD1B UTP23 UCHL5
TMEM129 UBQLN4 IQGAP3 PSME2 C20orf96 SCOC GIT2 POM121 SRSF7 MRPL50 ATXN7L3B MRPS16 UBE2K RYK EN2 CAPN5 ADAMTS3 ZNF862 PRC1 GINS1 BMI1 BABAM2 EEF1AKMT4-ECE2 TMEM60 RBM7
C8orf76 FBXW2 NDUFB2 C2orf92 INTS14 POMP SETD4 CAPZA2 MLLT10 HEG1 CAD TUBE1 HELQ CIAO3 GAS2 NADK2 SMYD4 CITED4 TOP2A TFAP2A RPS15A EFNA5 MUC12 CTNNBIP1 PRR5L
HERC1 C1orf53 IFT56 SUGCT CD59 PLA2G6 CSAD YES1 HEATR5B SCNM1 NPRL2 DDX49 FBXO4 DMTF1 ZNF696 NCAPG2 THAP7 TAFAZZIN ANKLE2 FAM3C MAGOH CLPX XKR9 ADNP PCBP2
TJP1 LARP4B YWHAE PCNX2 NUTM1 SYBU PYM1 LUC7L2 COQ7 EML6 SLC25A51 LEMD1 NR2F2 RPL26L1 NUDCD1 RNF10 COA6 ZIC2 TAOK3 SKI PIGN FGF7 TTC39C DISC1 SAFB
BCL9L FGFR1OP2 MTG2 CPEB4 PATZ1 TBC1D14 SRP68 C1orf122 UQCC6 KDM4B ITPRID2 ALDH3B2 GAS2L1 POU3F1 BRAP CNBD2 TMEM175 SUSD1 LATS2 FAU CACNA2D4 HES4 SRFBP1 WARS1 SEMA4A
SNX12 DNAJC24 KRTCAP2 CCDC71L FBXO8 CCNL1 DNAJB14 BMF DUSP11 BTRC CSNK1E ANXA5 SLC39A3 EEPD1 DCAF11 ARRB1 CACHD1 GJB5 SLC37A3 ELOB NAP1L1 ATAD3A TRIM36 RERE MDN1
ATPSCKMT CCT4 SNIP1 ZNF646 TM7SF2 PBX3 POP7 DDIT4 CASP2 CAAP1 ZKSCAN5 PCDH1 MCM7 HACD3 PDCD5 PHF14 THSD4 CORO7 TMEM178B NDC1 TNFAIP2 C14orf119 MTMR2 TAFA2 RRP8
FAM117A CCNJ RPLP2 MAP2K2 IFT22 PLK1 HOXC4 TMTC3 ZYX EIF3G ARHGAP23 RNF224 DMRT2 C5orf24 TAF1C FRMD4B SDR39U1 HRH1 MIS18BP1 NDUFS8 USP10 UQCRC2 EIF2B4 PSMD7 STT3B
CYCS DCUN1D4 LANCL2 CDHR3 PACSIN1 LIG3 PMEL SLC10A4 RPL37 CDKN2C RIPK1 ZNF614 CAPZB MYO5B EFCAB11 APBA1 KRR1 LSM5 MFAP1 USP4 MTREX ANO8 RIOK2 TMEM67 NBPF1
TMEM179 DNAH8 LRRC31 ANKUB1 RBM5 SSH1 SCAF4 HMBOX1 ZNF790 TTC8 LRPPRC HTT CAPN13 ANAPC7 ING3 CTNNA1 FGFR1 LARGE2 DUSP1 PCSK5 NIPA1 GAK CCDC192 PDSS2 SEPHS1
ZGRF1 CIZ1 EXOSC9 ABCB7 NREP DNAI4 MCAT ASXL1 RRP15 SFSWAP CHCHD1 FOXO3 SSBP1 ZNF227 LRIG1 COMMD2 EPOR DDX23 UCKL1 ALG5 TMEM234 HAX1 MERTK TIRAP ADRA1A
ZNF391 RNF123 EYA1 MRPS14 WNT10A HBG2 TOMM40 SEPTIN2 AK1 ARF5 YTHDC1 ARIH1 NSD3 CFAP73 CDCA3 NCOA5 TTLL4 SDAD1 DPP4 C15orf40 ARL6 GNAI1 FOXN3 TRIM24 PM20D2
SYNGR2 GUF1 LSM12 ACAD10 INSL5 CDH7 SNRNP25 ACTN3 F8 MOB3A PIH1D2 CAPZA1 TMC4 COG3 ZER1 LTBR EMC10 SPIN3 FRMD3 TUT1 VASP PCMT1 PEDS1-UBE2V1 MTDH MTUS1
RETREG2 C2CD5 PABIR1 SMIM31 NUP155 ZNF133 TFRC DCPH1 CIMIP6 PRLR ACTR1A CFAP298 MEN1 KIAA0408 RPS20 KDM4A DPP8 PHF13 CASZ1 KPNA6 PKIB RFT1 NPTN LMAN2L MED13L
CHRNA2 SSTR5 CLPP BLTP2 ANAPC1 VAPA ABCC4 PNO1 KDM4D TIGD3 KPNB1 DLX5 BAZ2A ZDHHC17 GPLD1 TRDMT1 DMAP1 LMNB1 SNX8 SHROOM1 CCNO RC3H2 CTTNBP2 ENTREP2 SNX9
ST8SIA1 GABRB3 UQCRQ LYRM2 ATL3 ZNF644 MRPS11 KDM2A BLOC1S4 ST3GAL6 FUCA1 TMEM63B CBX1 STX12 USP47 BRF1 TSTD3P CYP3A43 MED11 C19orf44 ZNF707 YBX3 NUP133 ESPN MRM3
SRSF11 NCAPH2 MELTF NARS1 MARCKS ASRGL1 WTAP ERI1 PXK FURIN TEX2 AZIN2 VPS37D COQ5 PER2 POMGNT2 SPATA1 PPP4R3A VPS41 GFPT1 CEMIP CCDC183 WIF1 ITPK1 ZBED8L
KLHDC2 KIZ IREB2 SIRAL2 H2BC13 TPD52 MASP2 U2AF1 ZNF260 TCTA ZNF704 KRT2 PGS1 ZNF740 NSMCE2 RCE1 MT-ND5 NDUFB6 PRICKLE1 NVL MFSD6 TMEM248 SCUBE2 CLIP1 TRIM33
MTLN LLPH AAGAB MED6 HOMER2 MCM9 KRCC1 TBC1D30 ZBTB8A NFKBIB ATP11C PCSK7 PRDM4 ZNF248 CEBPG VSIG10 TUBGCP3 ZNF879 TAF4 METTL3 ZNF625 PTGR3 MRPS2 CHMP1B HSPD1
DNASE1 AP3B1 DTWD1 GAS1 POLR2L MYB KCTD20 VDAC3 TRMT10A MRPL48 OTX1 NFAT5 MMUT ALKBH8 XPA CDCA8 ZNF487 VPS13A ZNF616 GK5 PACC1 HEBP2 JOSD2 CRBN RHCE
FLOT2 NSMCE3 ALS2 CWC27 GNPTAB TLE4 ZNRF1 WRNIP1 ARB2A MCMBP ASCC2 PRPF18 SEC11A TJP3 ANKRD50 GCLC CTDSP2 SRA1 MYT1 C1orf116 PCNX4 AR ERVK3-1 MAP4K5 KCTD11
URB1 FAM227B FXN SLC7A7 CPM SLC30A1 SLC30A7 AKAP3 ZNF565 SLC2A5 PRDX2 BTF3L4 FAM174B TXNL4A GMFB TMC5 SNX17 POLM YBX1 DBF4 ZNF326 GFI1B DOCK9 NDUFAF3 BCL2L13
PSMD2 TSACC CHD8 ZBTB20 RCBTB1 MTURN NDUFS2 ORC4 WNT5B CCDC7 SUCLG1 RTEL1 PRMT7 UBC FUZ CFAP68 CLTCL1 RLF UBAP2L PRKCI INTS8 BTBD7 NSFL1C HJV ARHGAP26
STK25 LEO1 AP4B1 PLEKHM3 CTNNAL1 EXOC7 DHX40 UNC45A RBKS ENTREP1 FAM117B TTC32 GFUS BCOR SCYL1 HNRNPL ZNF280D EXOSC10 FAXC TMEM268 IL17RB ACOX2 HIPK2 DNPEP FAIM
DOP1B DRG2 RPS11 RAG1 RNF186 CDK16 DLD TOE1 SLC60A2 ARL6IP4 MRPL13 PSMD6 MEF2B NCBP2AS2 AFF4 AGPS KAT5 ETFBKMT SAYSD1 BICD2 RAET1L MRPL54 WDTC1 KANSL3 TOP6BL
RPS29 MZT2A PURA ATF3 GALNT1 TXNL1 TBC1D3H TLN2 METTL16 TMUB1 MFSD1 SMPD3 MIB2 EIF4A2 SRXN1 ISY1 SELENBP1 POLDIP3 PSTK ATF7-NPFF SLC31A1 GMEB1 ASNS KBTBD8 PAFAH1B1
LSM10 IFT57 PARD6B KTI12 ZNF185 PIM3 MRS2 UGT2B4 SF1 PPDPFL SLMAP PTPRF CLP1 EXOSC2 FSAF1 ASB9 LRRC8C RIGI APEH PELI3 BCL2L14 RPS17 PIERCE2 SMARCD3 NAP1L4

Transcription factor: PIAS1 (protein inhibitor of activated STAT 1)
